# spinocerebellar ataxia type 35

Organism: Homo sapiens
Source: GenCC gene-disease validity submissions

Genes (1):
- TGM6 (transglutaminase 6): moderate (autosomal dominant, Ambry Genetics); limited (autosomal dominant, Illumina) PMID:21106500 PMID:22554020; strong (autosomal dominant, Labcorp Genetics (formerly Invitae)) PMID:21106500 PMID:22554020; supportive (autosomal dominant, Orphanet); 1 more

Identifier: MONDO:0013485
